Isw1b complex
Homo sapiens, Enrichr library Jensen COMPARTMENTS

Set type: proteins located in a subcellular compartment
Resource: http://compartments.jensenlab.org/

Genes (12):
- ADH1B (alcohol dehydrogenase 1B (class I), beta polypeptide)
- ADH4 (alcohol dehydrogenase 4 (class II), pi polypeptide)
- BAZ1A (bromodomain adjacent to zinc finger domain 1A)
- CHD1 (chromodomain helicase DNA binding protein 1)
- DNASE1 (deoxyribonuclease 1)
- KAT2B (lysine acetyltransferase 2B)
- SETD2 (SET domain containing 2, histone lysine methyltransferase)
- SIRT1 (sirtuin 1)
- SIRT2 (sirtuin 2)
- SMARCA1 (SNF2 related chromatin remodeling ATPase 1)
- SMARCA5 (SNF2 related chromatin remodeling ATPase 5)
- SUPT4H1 (SPT4 homolog, DSIF elongation factor subunit)
